Organism: Schizosaccharomyces pombe
Source: Gene Ontology annotations
Aspect: cellular component
Evidence codes: IBA biological aspect of ancestor; IDA direct assay

Genes annotated directly (5):
- sid4 (SIN component scaffold protein Sid4): is active in, IDA (existence overlaps mitotic M phase) PMID:28619713
- gtb1 (gamma-tubulin): is active in, IDA (existence overlaps mitotic M phase) PMID:28619713
- mto1 (gamma tubulin complex linker Mto1): is active in, IDA (existence overlaps mitotic M phase) PMID:28619713
- cdc11 (SIN component scaffold protein cdc11): is active in, IDA (existence overlaps mitotic M phase) PMID:28619713; IBA
- nsk1 (Clp1-interacting, microtubule plus-end binding Nsk1): is active in, IDA PMID:21965289

Further genes annotated to more specific terms (1):
- byr4 (two-component GAP Byr4)

GO term: outer plaque of mitotic spindle pole body
One of three laminate structures that form the mitotic spindle pole body; the outer plaque is in the cytoplasm.
Identifier: GO:0061499
Parent terms: is a outer plaque of spindle pole body; part of mitotic spindle pole body
Child terms with annotated genes: SIN/MEN signaling complex (2)
